CLATHRIN COAT
Homo sapiens, Enrichr library COMPARTMENTS Curated 2025

Set type: proteins located in a subcellular compartment
Resource: https://compartments.jensenlab.org/Search

Genes (39):
- AP1G2 (adaptor related protein complex 1 subunit gamma 2)
- AP1S2 (adaptor related protein complex 1 subunit sigma 2)
- CLTB (clathrin light chain B)
- AFTPH (aftiphilin)
- EPS15 (epidermal growth factor receptor pathway substrate 15)
- SYNJ1 (synaptojanin 1)
- ENTHD1 (ENTH domain containing 1)
- STON2 (stonin 2)
- EPN2 (epsin 2)
- EPN1 (epsin 1)
- MYCBPAP (MYCBP associated protein)
- SYNRG (synergin gamma)
- CLTCL1 (clathrin heavy chain like 1)
- AP1S3 (adaptor related protein complex 1 subunit sigma 3)
- PICALM (phosphatidylinositol binding clathrin assembly protein)
- BAIAP2L2 (BAR/IMD domain containing adaptor protein 2 like 2)
- SGIP1 (SH3GL interacting endocytic adaptor 1)
- AP2S1 (adaptor related protein complex 2 subunit sigma 1)
- CLTA (clathrin light chain A)
- AP1B1 (adaptor related protein complex 1 subunit beta 1)
- NCALD (neurocalcin delta)
- NECAP2 (NECAP endocytosis associated 2)
- CLINT1 (clathrin interactor 1)
- AP1M1 (adaptor related protein complex 1 subunit mu 1)
- CLTC (clathrin heavy chain)
- AP1M2 (adaptor related protein complex 1 subunit mu 2)
- AP2A1 (adaptor related protein complex 2 subunit alpha 1)
- STON1 (stonin 1)
- NECAP1 (NECAP endocytosis associated 1)
- AP1G1 (adaptor related protein complex 1 subunit gamma 1)
- AP1S1 (adaptor related protein complex 1 subunit sigma 1)
- KCNQ5 (potassium voltage-gated channel subfamily Q member 5)
- AP2B1 (adaptor related protein complex 2 subunit beta 1)
- EPS15L1 (epidermal growth factor receptor pathway substrate 15 like 1)
- AP2M1 (adaptor related protein complex 2 subunit mu 1)
- CLBA1 (clathrin binding box of aftiphilin containing 1)
- AP2A2 (adaptor related protein complex 2 subunit alpha 2)
- SLC18A3 (solute carrier family 18 member A3)
- EPN3 (epsin 3)
